Organism: Homo sapiens
Source: GTRD 20.06
Method: at least one ChIP-seq meta-cluster of the factor in the promoter, -1000 to +100 bp from the transcription start site

Bound genes (1):
- LINC-PINT (long independently transcribed non-coding RNA, p53 induced transcript)

Factor: DDX11 (DEAD/H-box helicase 11)
